Set: mitogeninduced
Species: Homo sapiens
Database: Harmonizome dataset GeneRIF Biological Term Annotations
Set type: biological term
Association: gene-biological term associations from literature-supported statements describing functions of genes
Measurement: association by literature curation

Genes (7):
- VEGFA (vascular endothelial growth factor A)
- IFNG (interferon gamma)
- ELAVL1 (ELAV like RNA binding protein 1)
- CHUK (component of inhibitor of nuclear factor kappa B kinase complex)
- IKBKB (inhibitor of nuclear factor kappa B kinase subunit beta)
- RACK1 (receptor for activated C kinase 1)
- KAT2B (lysine acetyltransferase 2B)
